Organism: Homo sapiens
Source: Enrichr library Elsevier Pathway Collection
Set type: genes taking part in a curated pathway
Resource: http://www.transgene.ru/disease-pathways/

Genes (32):
EXOC2 RHOQ EXOC5 VAMP3 MYO5A SNAP25 RALBP1 EXOC1 RAB27A CLIP1 EXOC3 RAB10 EXOC8 STXBP1 RHOA RAB13 SNAP23 VAMP2 CDC42 MYRIP RAB3A IQGAP1 ARF6 RALA RAB11A
RAB40B EXOC6 EXOC7 EXOC4 RAC1 RAB8A RAB3IP

Set: Exocytosis: Vesicle Tethering
